# resistance to chemicals: increased (L-glutamic acid gamma-hydrazide)

Organism: Candida albicans SC5314
Source: Candida Genome Database phenotype annotations

Genes whose perturbation gives this phenotype (1):
- SSY1 (Ssy1p): null, homozygous diploid, classical genetics PMID:14871944

Parent terms: is a resistance to chemicals: increased
